# ZNF774 (zinc finger protein 774)

Organism: Homo sapiens
Source: ChEA3 tissue library, pancreas
Content: genes co-expressed with the factor in samples of this tissue

Co-expressed genes (300):
REL, FAM241A, SPATA6L, ORC4, ZNF382, GSG1, ZNF791, AC073333.1, MPV17L, HERC2P5, GNRHR2, HERC2P8, AGO3, MORC4, CNKSR3, DNAJB7, ATP6V0A2, BLOC1S6, UPB1, ESR2, DIP2C-AS1, SEPTIN7P2, DAPK2, ZNF8, PDE6A,
ZNF571, SLC4A5, TMEM45A, ZNF891, PCDHGA8, MTRNR2L1, XPNPEP3, ZNF442, AAK1, CRYBB2P1, TAC4, RP1L1, FCAR, RP11-153M7.3, LHFPL5, DAO, ZNF383, OPRM1, C2orf92, MTND5P26, EFCAB5, GPATCH2L, RP11-551L14.4, RP11-226E21.4, ATP9B,
STRC, MTND2P2, SULT1B1, HTR3B, MTND5P2, AGXT, SMG1P1, POU5F2, KIF6, LRRC37B, MDM4, ZNF280D, EBLN2, LRP2BP, HYDIN2, NUTM2HP, AF111168.1, NPAP1, MTCYBP32, RP5-926E3.1, C4orf36, RP11-504P24.3, HNRNPA1P68, RP11-359I18.1, KPNA5,
FBXO24, ZNF793, USP8, RP11-1023L17.1, AIG1P1, OPHN1, REV3L, CCDC30, EFCAB6, ZNF665, CYSLTR1, TIGD1, FOXP1, MTRNR2L6, ADGRD2, POU6F2, ABCC9, MRPS17P1, ZNF19, AKAP6, ZNF814, RP11-174N3.4, RP11-289A15.1, DNAJC19P5, FRK,
AC017081.1, AC017081.3, SFT2D2, OR7E162P, AC016549.1, UBE2V1P1, ZNF527, MTRNR2L10, IRAK1BP1, MTND4P32, KMT2A, FAM227A, ZNF506, RP11-82O19.2, OLA1P3, RP11-592P9.3, AC012513.4, SPRED3, ZNF26, CARINH, RPL12P20, RP11-157L3.11, JMJD1C, CTD-2325K12.1, RPAP2,
ATXN3, DCDC1, ZNF529, OCLM, AC079753.4, NPIPB4, ZNF264, YBX1P8, ASB3, TSPAN10, XKR4, ATXN7, RPL36AP33, MTRNR2L12, CATSPER2, PAICSP1, KCTD19, ODF2L, DDHD1, XKR9, ZNF556, ZNF37A, RP3-425C14.6, RP11-571F15.2, DRC3,
HMGB3P7, MTND5P15, WDPCP, INSL6, TPM3P1, C10orf53, AP4S1, KMT2C, ZNF490, SAG, RP11-365D9.1, MBD5, AMD1P4, RP3-406A7.5, NOPCHAP1, ASTN2, RPP14, AC009060.1, SERPINA10, MTND1P11, PCDHGA6, NUBPL, MAMLD1, CDKL5, CYP4F8,
PABPC1P11, HNRNPA1P42, LRRC57, RLIMP1, TET2, OR1A2, NPM1P30, RP11-216M21.1, RP11-548H18.2, IQCN, HYKK, ZC3H14, TBC1D8B, ASH1L, TAS2R63P, RP11-927P21.12, MIPOL1, CA5B, MTND4P14, ZNF101, PBOV1, GYG2P1, RALGAPA1P1, MTATP6P11, SRARP,
CACYBPP1, WHAMM, OR7D2, LCLAT1, SLC1A6, GTF2IRD2, OR5AU1, FSIP2, ZDHHC14, PER2, ZBTB8B, SSBP2, MTND3P8, KIAA1328, RP11-182I10.1, PARP15, CHD2, TRPM6, RP1-37N7.6, RP1-37M3.8, USP49, HINFP, ALOX12P2, HLA-DQA1, PLEKHD1,
CACNB2, ZNF713, TPT1P10, TMEM212, BMS1P1, CA5A, MTND4LP21, DMAC2L, SKINT1L, CSPG4P12, NANOG, UBE2Q2P8, FAM153B, FBXL20, ZNF555, IGHVII-30-43, MTATP6P19, LETM2, DNAAF1, CFAP74, RP11-307A17.2, AL023875.1, PRDM7, TCF23, RP11-367O10.1,
CEACAM22P, FAM221A, FAM167A, COX18, GOLGA2P5, ZNF101P2, EYS, MTCYBP3, CFAP97D1, RPS6KA5, LRCH3, RP11-111M22.2, MTND5P14, NEK5, MTND4LP24, RBBP6, C1QTNF7, RICTOR, ZNF829, MYCBPAP, CCL16, MASP2, ZNF788P, HELB, PLCD4,
DNAJC19P1, IDI2, C5AR2, HTRA4, NPIPB6, HSPA8P19, RP11-44D5.1, RP11-1174L13.2, INPP5B, SCAI, EPB41L4A, POTEI, C2CD3, LINC01347, HIGD1AP17, CCDC122, CTC-281F24.3, PPP5D1P, HYDIN, ATP1A4, NIBAN3, AC008074.1, SLC35F4, CTB-167G5.6, ZNF37BP
